# very long-chain fatty acid biosynthetic process (GO:0042761)

Organism: Caenorhabditis elegans
Source: WormEnrichr library GO Biological Process AutoRIF Predicted zscore
Set type: genes predicted for the term from their co-expression with genes already linked to it

Genes (200):
F09B12.3, tmem-135, abt-4, kcc-2, nrfl-1, klf-1, irg-7, cpna-1, gcp-2.1, Y43C5A.2, csq-1, bas-1, clh-1, ifb-1, haf-4, ampd-1, K09E2.3, atn-1, sptl-2, C31H5.6, acox-1.4, Y32F6B.1, nep-17, tba-4, T21C9.6,
hum-8, Y54F10AM.8, C05D12.3, nhx-2, lbp-6, pbo-4, mans-2, B0303.11, nspg-13, F07A11.4, hrg-11.3, enpp-1, Y32F6A.4, C38H2.2, gba-1, ent-7, T02C5.1, vha-11, ads-1, gas-1, pmt-2, R09F10.1, bgal-2, trak-1, hrg-11.4,
mct-3, tre-3, pept-1, zmp-4, C23H3.2, cest-4, F56F10.1, T28F3.8, elo-2, dsc-4, gta-1, C49A9.2, Y102A11A.3, adt-2, papl-1, vha-6, spin-1, R07E3.1, nhx-8, inx-16, Y49E10.18, hpd-1, rskn-2, F49E2.2, haf-9,
ZK1321.4, dhcr-24, ZK1320.3, ptr-24, ttr-46, pho-1, pcp-1, F46H5.7, asp-2, bar-1, asp-3, exc-15, pacs-1, K12H4.7, fat-6, clec-160, C14H10.3, glt-1, strt-10, tre-4, R09H10.5, hpo-34, fard-1, F56D5.6, kola-5,
pqn-22, ctsa-2, T10B5.7, gtl-1, scav-1, F55H12.3, atic-1, mct-4, AC3.5, smp-2, cgr-1, nkb-3, far-8, tyr-4, xdh-1, smd-1, tdo-2, Y16B4A.2, pgp-3, hmit-1.3, got-1.2, itx-1, C26B9.5, C05D2.8, ges-1,
clec-56, F21D5.3, lys-8, ptr-14, ipgm-1, apy-1, fshr-1, vha-16, cnnm-2, ifb-2, pxmp-4, math-26, nhr-27, dhs-28, gst-27, fdr-1, del-6, T16G12.1, idhg-2, dec-7, itr-1, abhd-3.2, ptr-13, catp-7, pmt-1,
nep-22, ugt-17, cpz-2, sptl-1, nspg-10, F35C8.5, mua-6, spl-1, acds-10, Y7A5A.1, ipla-7, acs-14, tyr-6, asp-5, gcst-1, K04A8.1, C18B2.5, act-5, eppl-1, pes-7, pcp-2, bcat-1, aagr-2, cah-3, vha-20,
ctsa-3.1, srdh-1, pmp-4, maph-1.1, nspg-6, pfas-1, aagr-1, pcp-3, acs-5, kola-2, ttr-18, cept-1, F38B6.4, acl-7, dhs-3, spig-11, dct-6, T08B1.1, sma-10, nspg-7.1, lec-5, R10H10.3, ptr-21, gldc-1, zipt-2.1
